inflammatory poikiloderma with hair abnormalities and acral keratoses
Mus musculus, Alliance of Genome Resources disease annotations

A skin disease characterized by mottled hyper- and hypopigmentation of the skin, sparse scalp hair and eyelashes, sparse or absent eyebrows, and palmoplantar keratoses that has material basis in homozygous mutation in the LTV1 gene on chromosome 6q24.2.

Identifier: DOID:0070510
Synonyms: IPHAK; LIPHAK; LIPHAK syndrome
Parent terms: is a autosomal recessive disease; is a pigmentation disease; is a palmoplantar keratosis; is a hair disease; is a Skin Abnormalities
Evidence codes: IEA electronic annotation

Associated genes (1):
- Ltv1 (LTV1 ribosome biogenesis factor): implicated via orthology, IEA based on LTV1 (Hsa), LTV1 (Sce)
